microRNA: mmu-miR-99a-5p
Species: Mus musculus
Database: DIANA-TarBase v9

Targets supported by HITS-CLIP (237):
Taf1 Man2c1 Marchf6 Wdr43 Wtap Rps6ka3 Prkab2 Zfp207 Slc29a3 Zscan29 Ywhag Mtf2 Ccng2 Col12a1 Fzd7 Fabp3 Nufip2 Rdx Wac Fam20b Ctnna1 Phc2 Tnrc6b Wnk1 Serinc1
Pigc Lox Aars1 Prpf40a Herc2 Supt5 Smad7 Gpc4 Itga5 Bend3 Ap1ar Tlk2 Fzd5 Zzef1 Poglut1 Xpr1 Cap2 Btg2 Foxo3 Pmp22 Plek Gadd45a Lrrc8a Fndc3a Smc4
Ankfy1 Myh8 Atp6v1a Fbn1 Anapc1 Lpar6 Fam8a1 Spcs1 Slc30a9 Sar1a Fzd8 Usp31 Tln1 Slc30a1 Zbtb43 Arfgef1 Tbc1d22b Sptbn1 Tnrc6c Skil Ivd Usp47 Ppp6r3 Bltp1 Fhip1a
Sucla2 Impdh1 Akap13 Aftph Obsl1 Fmnl3 Adcy6 Sf3b1 Itpripl2 Efr3a Mbnl1 Tardbp Rc3h2 Gas7 Jarid2 Neurl4 Slc17a5 Med12 Hspb2 Actr2 Plpp3 Prdm4 Pbrm1 Map2k7 Tpr
Rdh11 Arl8a Fmr1 Suz12 Ptpra Ap2a2 Tm9sf3 Jph1 Dag1 Mef2a Chd9 Uqcrc2 Spopl Ppm1j Stat2 Cnot4 Ctsc Map4k4 Ing4 Sdc2 Washc2 Rin2 Zfp397 mt-Cytb C5ar2
Kif5c Eea1 Nck1 Actr1b Cdc27 Ablim1 E2f2 Nampt Erlin1 Prkce Ino80 Slc38a2 Rbm38 Maf Tmem170 Mfn2 Pcdhgc3 Minpp1 B4gat1 Tasor2 G3bp2 Sltm Cul3 Pspc1 Cbfb
Dst Gm28035 Supt6 Zfp706 Mycbp2 Etv3 Sik3 Crabp2 Baz2a Zfp62 Cacna1s Zfp770 Rasa1 Atxn3 Ctdspl Ankhd1 Pkd1 Tfam Ppic Mecp2 Alas1 Ppp2r5c Fbxw7 Strn3 Zmym2
Cyc1 Sh3rf1 Mef2d Cryzl1 Dnajb5 Abhd5 Hycc2 Zfp217 Slc8a1 Nars1 Sun1 Kdm4a Ndfip2 Hectd1 Tef Gstcd Ddx21 Nox4 Kdm4c Fn1 Ate1 Prrc2c Ezr Abraxas2 Dlat
Mpdu1 Ppp3cb Abcc9 Lifr Zbtb7b Vps13d Slc44a1 Rnf139 Ebag9 Anxa2 Seh1l Herpud1 Zbtb4 Zfp638 Ahctf1 Ppp2ca Runx1t1 Slc27a1 Tgfb3 Nop53 Cnot6l Atg2b Anp32e Srsf7 Atp6v0b
Cercam Ireb2 Dhcr24 Iqsec2 Ubap2l Dync1li1 Sesn3 Mast4 Myh3 Usp9x Hsp90ab1 Nup58
